Gene set: arp2/3 protein complex
Species: Homo sapiens
Database: Harmonizome dataset COMPARTMENTS Text-mining Protein Localization Evidence Scores
Description: A stable protein complex that contains two actin-related proteins, Arp2 and Arp3, and five novel proteins (ARPC1-5), and functions in the nucleation of branched actin filaments. (Gene Ontology, GO_0005885)
Set type: cellular component
Association: protein-cellular component associations from automated text-mining of biomedical literature
Measurement: association by text-mining

Genes (7):
ARPC5 ARPC2 ARPC1A ACTA1 MAPK1 CTTN TSPO
